Organism: Mus musculus
Source: Alliance of Genome Resources disease annotations
Evidence codes: IEA electronic annotation

Associated genes (1):
- Stat4 (signal transducer and activator of transcription 4): implicated via orthology, IEA based on STAT4 (Hsa)

Disease: disabling pansclerotic morphea
A localized scleroderma that is characterized by the rapid progression of deep cutaneous fibrosis or pansclerosis that involves the subcutaneous adipose tissue and, occasionally, the fascia, muscles, and bone.
Identifier: DOID:0081373
Synonyms: disabling pansclerotic morphea of childhood; juvenile localized scleroderma
Parent terms: is a localized scleroderma
